Organism: Homo sapiens
Source: Enrichr library Rummagene signatures
Set type: gene sets mined from supplementary tables of open-access papers
Resource: https://rummagene.com/

Labelled up (962):
A1BG A2M ABRACL ACOT13 ACP2 ACTG2 ADA ADAMDEC1 ADGRE1 ADGRG2 ADM ADSL AHCY AIF1 AKIP1 AKR1A1 ALAS1 ALDOA ALKBH2 ALKBH6 ANTKMT AOAH APEX1 APOC1 APOD
APOE APOL1 APOL2 APOL3 APOL4 APOO APRT ARMC10 ARPC1B ARPC5L ASMT ATOX1 ATP1B1 ATP5F1D ATP5F1E ATP5F1EP2 ATP5MC1 ATP5ME ATP5MG ATP5MGL ATP5MJ ATP5MK ATP5PF ATP6V0E2 AURKA
AVEN BAK1 BANF1 BATF BATF3 BBLN BCKDK BCL2A1 BCS1L BEX3 BID BLOC1S1 BLVRA BLVRB BOLA3 BRI3 BSPRY BTBD6 BZW2 C1QA C1QB C1QBP C1R C3 C3AR1
CALHM2 CALHM6 CAPG CAVIN3 CBR3 CCDC59 CCDC86 CCL18 CCL19 CCL22 CCL3 CCL3L1 CCL3L3 CCL4 CCL4L1 CCL4L2 CCL5 CCL8 CCR1 CCR10 CCR5 CCRL2 CCT6A CD14 CD163
CD2 CD274 CD33 CD3D CD44 CD59 CD5L CD63 CD8A CDCA5 CDK4 CDKN1A CDT1 CEBPB CEBPD CENPM CENPW CERS2 CFD CFP CHCHD1 CHCHD10 CHCHD2 CHCHD2P9 CHCHD6
CHI3L1 CHIT1 CHN1 CHST7 CHURC1 CIAO2B CKLF CKS1B CKS2 CLPP CLU CMC1 CMC2 CMC4 CMSS1 CMTM8 CNRIP1 COA4 COA6 COL1A2 COL4A2 COL6A3 COMMD1 COMMD9 COMTD1
COPRS COPS9 COQ4 CORO1B COX14 COX16 COX5B COX6A1 COX6B1 COX6C COX7A1 COX7A2 COX7A2P2 COX7B COX7C COX8A COXFA4 CPNE2 CPVL CREG1 CRIP1 CRTAM CSF1R CSRP1 CSRP2
CST7 CSTA CTHRC1 CTPS1 CTSA CTSB CTSC CTSH CTSK CTSL CTSV CUEDC2 CUTA CWC15 CXCL10 CXCL12 CXCL13 CXCL14 CXCL16 CXCL9 CYB5R2 CYC1 CYFIP1 CYP27A1 CYP27B1
CYSTM1 CZIB DAD1 DBI DCTD DCTN3 DCTPP1 DCXR DDIT4 DDRGK1 DECR2 DESI1 DHRS3 DIABLO DNAJC5B DNPH1 DOK2 DPH3 DPH3P1 DPM3 DPP3 DPT DPY30 DRAM1 DRC9
DUSP2 DUSP6 DYNLL1 DYNLT1 DYNLT2B EBI3 EBPL EDF1 EFHD2 EGR2 EIF2B2 EIF4EBP1 ELOB ELOC EMC6 EMC9 ENPP2 EOLA1 EOLA2 EPAS1 EPCAM EPOP ERH ETFA ETHE1
EXOSC5 F8 FABP5 FABP5P3 FAM162A FAM174C FAM50A FAU FBLN7 FBXL15 FBXO6 FCER1G FDX2 FDXR FEZ1 FGL2 FIBP FKBP1B FKBP9 FN1 FOXC1 FPR1 FTH1 FTL FUCA1
FXYD6 FXYD6P3 G0S2 GADD45G GALNT11 GAPDH GAR1 GBP1 GBP2 GBP3 GBP5 GGCT GGCX GGH GGTA1 GIMAP1 GIMAP4 GIMAP6 GIMAP7 GINS1 GJA1 GLA GLIPR2 GLIS2 GLMP
GLRX2 GLUL GMDS GNA15 GNG5 GNG5B GNGT2 GNPDA1 GPI GPNMB GPR84 GPX1 GPX4 GRHPR GRPEL1 GSDME GSTK1 GSTO1 GSTP1 GTF3C6 GTSF1 GUK1 GYG1 GYPC GZMA
GZMB GZMH GZMK H2AC7 H2BC13 H2BC5 H4C1 H4C11 H4C12 H4C13 H4C14 H4C15 H4C16 H4C2 H4C3 H4C4 H4C5 H4C6 H4C8 H4C9 HAUS7 HCK HCST HDDC3 HDGF
HDHD5 HEBP1 HEXB HIKESHI HILPDA HINT1 HINT2 HMBS HMOX1 HNRNPAB HOXC6 HS3ST3A1 HSD11B1 HSD17B10 HSPE1 HTRA1 HTRA4 ID2 ID3 IDO1 IER3 IFI27 IFI27L1 IFI27L2 IFITM1
IFITM2 IFITM3 IFRD2 IGFBP7 IGSF6 IL10 IL15RA IL17RB IL18 IL18RAP IL21R IL2RA IL2RB IL4I1 IL7R IMMP1L IMP4 IMPA2 IMPDH2 INPP5F IP6K2 IPO4 IRF2BPL ISCA2 ISG15
ITM2A ITPA ITPRIPL1 JADE3 JAML JDP2 JPT1 KCTD12 KEAP1 KGD4 KIF18B KIF2C KIF9 KISS1R KLHDC8B KLHDC9 KPTN LAG3 LAGE3 LAMB2 LAMTOR1 LAMTOR4 LAT LDHA LDHB
LEPROTL1 LGALS1 LGALS2 LGALS3 LGALS3BP LGMN LILRA1 LILRA2 LILRA3 LILRA4 LILRA6 LILRB1 LILRB2 LILRB5 LRRC32 LSM1 LSM5 LSM6 LSM7 LST1 LYAR LYRM4 LYSET LYZ M6PR
MAFB MAFF MAL MALSU1 MAMDC4 MAPKAPK3 MCRIP2 MDH1 MEA1 MED11 MEIS2 METTL1 MFSD1 MGAT4B MGST2 MICA MICB MICOS13 MIEN1 MIF MKKS MLST8 MMP1 MMP12 MMP9
MOK MPND MPP1 MREG MRGBP MRM3 MRPL11 MRPL14 MRPL17 MRPL18 MRPL21 MRPL22 MRPL23 MRPL27 MRPL3 MRPL32 MRPL33 MRPL34 MRPL36 MRPL4 MRPL40 MRPL43 MRPL47 MRPL51 MRPL52
MRPL54 MRPS17 MRPS18A MRPS2 MRPS21 MRPS28 MRPS33 MRPS7 MRTO4 MSMO1 MSRB1 MT-CO2 MT-ND2 MT-ND4 MT1X MT2A MTFP1 MTHFD2 MTLN MTX1 MTX2 MYH10 MYL12A MYL12B MYL6B
MYO1F MYO7A NAA10 NAA20 NAA38 NAT9 NAXE NCBP2AS2 NCF2 NDST2 NDUFA1 NDUFA11 NDUFA12 NDUFA13 NDUFA3 NDUFA6 NDUFA8 NDUFA9 NDUFAB1 NDUFAF2 NDUFB1 NDUFB10 NDUFB11 NDUFB2 NDUFB3
NDUFB5 NDUFB9 NDUFC1 NDUFS3 NDUFS6 NDUFV2 NECAP2 NEDD8 NENF NFKBIE NFKBIZ NHP2 NINJ1 NINJ2 NIT2 NKG7 NLRC5 NMB NME1 NME3 NMI NMRAL1 NOD2 NOL12 NOP10
NOPCHAP1 NOSIP NPC2 NPL NR1H3 NR2C2AP NSDHL NSMCE1 NTPCR NUDT1 NUDT15 NUDT18 NXN NXT1 OCIAD2 OIP5 OLFML3 ORMDL2 OST4 OXLD1 OXNAD1 PAFAH1B3 PARK7 PBX4 PCOLCE
PDCD2L PDZD11 PEBP1 PET100 PFDN2 PFDN5 PGGHG PGLS PHB1 PHB2 PHF19 PHF5A PHPT1 PIGP PIGR PIM2 PIN1 PIN4 PKN3 PLA2G2D PLA2G7 PLAU PLBD1 PLGRKT PLPP3
PLXND1 PMF1 PMF1-BGLAP POLDIP2 POLR1C POLR2G POLR2H POLR2I POLR2J POLR2J2 POLR2J3 POLR2L POP5 POP7 PPA1 PPM1M PPP1R14B PPT1 PRDX1 PRDX4 PRELID1 PRF1 PSAP PSMA1 PSMA4
PSMA7 PSMB10 PSMB3 PSMB4 PSMB5 PSMB6 PSMB8 PSMB9 PSMG1 PSMG3 PTGDS PTPRM PTRH2 PTRHD1 PTS PTTG1 PTTG2 PTTG3P PUS3 PUS7 PXMP2 PYCARD QDPR RAB13 RAB20
RAB25 RAB32 RAB33A RAB42 RAB43 RABGEF1 RAN RARRES1 RARRES2 RASGEF1A RASSF4 RBCK1 RBX1 RCN1 REX1BD RFLNB RGL1 RGS10 RHOG RILPL1 RILPL2 RITA1 RNASEH2A RNASEH2C RNF149
RNF181 RNF7 ROMO1 RPA3 RPL10L RPL11 RPL12 RPL14 RPL22L1 RPL24 RPL27A RPL29 RPL30 RPL31 RPL36 RPL36A RPL36AL RPL38 RPL39 RPL39L RPL8 RPLP2 RPP25L RPP40 RPS12
RPS17 RPS18 RPS19 RPS19BP1 RPS21 RPS24 RPS25 RPS27L RPS3 RPS5 RPS7 RRAGD RRM2 RRP7A RRP7BP RSPH1 RTL8A RTL8B RTL8C RTN1 RTP4 RUSC1 RUVBL2 S100A11 S100A16
S100A4 S100A8 SAC3D1 SARNP SARS2 SAT1 SCAND1 SCO2 SDHAF1 SEC61G SECTM1 SELENOP SELENOW SERPINF1 SERPING1 SERTAD1 SF3B5 SFN SGK1 SGPP2 SH2D2A SIGIRR SIGLEC6 SLA SLAMF7
SLAMF8 SLC12A7 SLC20A1 SLC25A19 SLC25A26 SLC25A5 SLC26A11 SLC2A6 SLC31A2 SLC39A4 SLC67A1 SLC7A7 SLCO2B1 SLIRP SMCO4 SMIM19 SMIM26 SMIM3 SMIM30 SMS SNAPC5 SNAPIN SNF8 SNRNP25 SNRPA
SNRPB SNRPC SNRPD2 SNRPD3 SNRPF SNRPG SNRPGP15 SNUPN SNX11 SOD1 SOD2 SPARC SPARCL1 SPC25 SQOR SRA1 SRGN SRI SRM SS18L2 SSNA1 SSR4 ST3GAL5 STAP2 STARD3NL
STING1 STOM STOML2 STUB1 SULF2 SUMF2 SUSD1 SVBP SWI5 TALDO1 TAP1 TARBP2 TBCA TCEAL3 TCEAL5 TCEAL9 TEDC2 TGFB1I1 TGFBI THAP7 THOC7 TIFAB TIGAR TIMM10 TIMM13
TIMM8B TIMM9 TIMP1 TIMP2 TIPIN TLCD1 TLCD3A TLR2 TLR8 TM2D2 TM2D3 TMA7 TMA7B TMED1 TMEM106C TMEM119 TMEM126A TMEM147 TMEM14A TMEM14B TMEM14C TMEM14DP TMEM14EP TMEM160 TMEM163
TMEM176A TMEM184B TMEM208 TMEM216 TMEM258 TMEM97 TMSB10 TMSB4X TNFAIP2 TNFAIP3 TNFRSF10A TNFRSF10B TNFRSF10C TNFRSF10D TNFRSF13B TNFRSF1A TNFRSF1B TNFSF13 TNFSF13B TNIP2 TOMM22 TOMM40L TOMM5 TOX2 TPI1
TPRKB TRAF2 TRAPPC3 TRAPPC5 TRIAP1 TRIM47 TRIP6 TRMT112 TRPT1 TSEN34 TSPO TST TTLL12 TUBB TUBB4B TUBB6 TUBG1 TUFM TXN TXNDC17 TYMP TYROBP TYW3 TZMP1 UAP1L1
UBASH3A UBE2F UBE2L6 UBL5 UCHL3 UFC1 UPP1 UQCC3 UQCC6 UQCR11 UQCRB UQCRC1 UQCRFS1 UQCRFS1P1 UQCRQ UXT VAMP5 VAMP8 VCAM1 VMP1 VPS25 VSIG4 VWCE WARS1 WDR43
WDR54 WSB2 YDJC YIF1A ZAP70 ZCRB1 ZNF511 ZNF593 ZNRD2 ZNRF1 ZPR1 ZWINT

Gene set: PMC8570165-peerj-09-12394-s013.xlsx-Up-regulated DEGs-Gene Symbols Probe IDs And Log FC Of The 1014 Up-Regulated Genes P 0 05 And log2FC 1
Study: PMC8570165
